Organism: Homo sapiens
Source: CellMarker 2.0
Tissue: Muscle
Condition: normal

Marker genes (1):
- PTPRC (protein tyrosine phosphatase receptor type C): experiment (PMID 34815310)

Cell type: Monocyte, Muscle
Cell Ontology: CL:0000576
Papers: Human and rat skeletal muscle single-nuclei multi-omic integrative analyses nominate causal cell types, regulatory elements, and SNPs for complex traits. Genome research 2021 (PMID 34815310)
